Thymus-naive Regulatory T Cell
Homo sapiens, Enrichr library Tabula Sapiens

Set type: marker genes of a cell type
Resource: https://tabula-sapiens-portal.ds.czbiohub.org/

Genes (100):
ACTG1, B2M, BTG1, CD69, CXCR4, EEF1A1, EEF1B2, EEF1D, EEF2, EIF1, FAU, FTH1, FTL, GAPDH, H3-3B, HLA-B, HSPA8, IL32, JUND, KLF2, MT-CO1, MT-CO2, MT-CO3, MT-CYB, MT-ND3,
MT-ND4L, NACA, PABPC1, PFN1, PTMA, RACK1, RPL10A, RPL11, RPL12, RPL13A, RPL14, RPL15, RPL18, RPL18A, RPL19, RPL21, RPL27, RPL28, RPL29, RPL3, RPL30, RPL32, RPL34, RPL35, RPL35A,
RPL36, RPL37, RPL37A, RPL38, RPL39, RPL4, RPL41, RPL5, RPL6, RPL7A, RPL8, RPL9, RPLP0, RPLP1, RPLP2, RPS13, RPS14, RPS15, RPS15A, RPS16, RPS18, RPS19, RPS2, RPS21, RPS23,
RPS24, RPS25, RPS27, RPS27A, RPS28, RPS29, RPS3, RPS3A, RPS4X, RPS5, RPS6, RPS7, RPS8, RPS9, RPSA, S100A4, SARAF, SRGN, TMSB10, TMSB4X, TPT1, TSC22D3, UBA52, VIM, ZFP36L2
